Organism: Mus musculus
Source: Gene Ontology annotations
Aspect: biological process
Evidence codes: IBA biological aspect of ancestor; IEA electronic annotation; IGI genetic interaction; IMP mutant phenotype; ISO sequence orthology

Genes annotated directly (8):
- Cln6 (ceroid-lipofuscinosis, neuronal 6): involved in, ISO
- Foxc1 (forkhead box C1): acts upstream of or within, IMP PMID:4269479
- Gns (glucosamine (N-acetyl)-6-sulfatase): involved in, IEA
- Gusb (glucuronidase, beta): acts upstream of or within, IMP (occurs in growth plate cartilage chondrocyte) PMID:19375967
- Hexa (hexosaminidase A): acts upstream of or within, IGI with Hexb PMID:8896570 | involved in, IMP PMID:11707436; IBA; IEA; ISO
- Hexb (hexosaminidase B): acts upstream of or within, IGI with Hexa PMID:8896570 | involved in, IMP PMID:11707436; IBA; IEA; ISO
- Naglu (alpha-N-acetylglucosaminidase (Sanfilippo disease IIIB)): acts upstream of or within, IMP PMID:19632871; IMP PMID:25524704; IMP PMID:29180785
- Ndst1 (N-deacetylase/N-sulfotransferase (heparan glucosaminyl) 1): acts upstream of or within, IMP PMID:16020517

Complexes and other annotated entities (2):
- Beta-hexosaminidase A complex: involved in, IMP PMID:11707436
- Beta-hexosaminidase B complex: involved in, IMP PMID:11707436

Further genes annotated to more specific terms (57):
Cemip2, Habp4, B4galt7, Abcc5, Cd44, Itih6, Itih1, Itih4, Hyal5, Hs3st3a1, Hyal2, Has2, B3gat1, Hyal1, Pglyrp4, Hyal3, Il15, Pxylp1, Hs3st1, Tgds, Sgsh, Pglyrp2, B3gat3, Hyal4, Spam1,
Has3, Ugdh, Hmmr, Itih2, Stab2, Pglyrp3, Ext1, Pglyrp1, Tgfb1, Hs3st3b1, Idua, Lyve1, Cemip, Slc9a1, Lyg1, Ext2, Has1, Il1b, Hs3st2, Xylt1, Tnfaip6, Fgf2, Uxs1, B3galt6, Ids,
Lyg2, Ccnd3, Ndst2, Itih3, Xylt2, Itih5, Pdgfrb

GO term: glycosaminoglycan metabolic process
The chemical reactions and pathways involving glycosaminoglycans, any of a group of linear polysaccharides composed of repeating disaccharide units.
Identifier: GO:0030203
Synonyms: glycosaminoglycan metabolism
Parent terms: is a aminoglycan metabolic process
Child terms with annotated genes: peptidoglycan metabolic process (6); glycosaminoglycan biosynthetic process (25); glycosaminoglycan catabolic process (27); hyaluronan metabolic process (33)
